sma-9 (Transcription factor sma-9)
Caenorhabditis elegans, ChIP-Atlas target genes

Method: ChIP-seq peaks within 5 kb of the transcription start site, averaged over public experiments; at most 1,000 genes are listed

Genes ranked by mean peak score (303):
F52G2.3, dnc-6, Y54E10A.10, lgx-1, C54G7.1, pef-1, fbxa-55, clc-22, Y14H12A.1, 2L52.1, C24H10.4, C24H10.3, nlp-46, lgmn-1, T28H10.2, nas-30, Y48D7A.1, Y41G9A.6, C55C3.8, Y50D4B.2, vha-7, C26H9A.3, nlp-56, Y57G11C.8, Y57G11C.1130,
frm-5.2, ssp-36, msp-79, B0403.6, npr-30, fbxa-6, cTel54X.2, prhg-1, srz-32, grd-3, grd-13, C04C3.7, lgc-26, nas-6, idpp-2, hex-5, Y80D4G.2, R13A5.11, str-222, str-221, Y46H3D.1, Y73F4A.2, Y73F4A.1, srv-22, srv-21,
srv-19, sri-63, btb-17, F39E9.14, cTel55X.1, wve-1, R06C1.4, nhr-244, ZK1025.8, ZK1025.2, ule-5, Y62H9A.8, Y62H9A.7, Y119C1B.3, Y106G6E.4, H19J13.2, C04B4.6, C04B4.1, nsph-3.1, Y69E1A.1, Y102F5A.1, srg-34, cpn-3, trf-2, pot-3,
tbb-4, memb-1, clec-9, Y46G5A.39, srsx-25, Y62E10A.3, W02A2.8, unc-30, best-2, B0564.2, ttr-17, Y7A5A.7, Y49G5A.1, fbxa-75, fbxa-35, fbxa-28, pudl-1, clec-80, Y54G2A.48, fbxa-169, C31C9.9, alg-2, set-15, nhr-104, R11E3.1,
nhr-259, vha-19, Y55H10A.2, gei-1, ZK1086.3, ZK1086.2, Y34F4.3, clc-23, pudl-2, nas-29, F58A6.5, F58A6.1, fbxa-190, F56C3.7, egas-3, egas-1, col-42, dbd-18, srt-28, C24B9.3, haf-7, srh-209, Y51A2B.9, Y51A2B.16, stha-3,
Y81B9A.2, Y81B9A.1, cyp-33C9, Y73C8C.4, tbx-38, srd-74, C24H11.5, C24H11.2, C24H11.1, K08D8.6, K08D8.12, K08D8.11, K08D8.1, tmed-13, acr-25, Y73B6BL.27, sre-47, Y39G8B.9, Y39G8B.13, Y39G8B.10, ZC334.7, Y71A12B.12, che-10, mpz-6, arrd-2,
Y51B9A.6, Y51B9A.5, str-244, nssp-50, fbxb-99, Y8A9A.2, Y43F8B.2, Y20C6A.4, snf-7, ZK1010.8, ZK1010.10, fbxc-23, csp-1, csc-1, asna-1, sma-9, nlp-55, pes-10, Y51B9A.7, srb-16, Y119C1B.11, lgc-35, srz-9, fbxa-208, Y61B8B.3,
efhc-1, clec-50, clec-49, Y57G11C.51, W04E12.9, Y46G5A.28, F31E9.6, msp-51, msp-113, lec-4, gmeb-3, ZK354.7, ZK354.6, gst-11, vep-2, fbxa-77, fbxa-76, srbc-27, T27C5.10, srbc-19, Y75D11A.6, epc-1, Y111B2A.12, str-66, plep-1,
nxnr-1, srj-6, srh-246, srh-245, F31F4.17, mrpl-55, dpm-1, Y66H1A.8, Y97E10AL.1, srxa-8, srd-43, srd-42, bicd-1, C43G2.3, madd-2, C44F1.1, clec-47, pqn-41, clec-146, idpb-3, C04G6.6, C04G6.2, C04G6.13, idpb-1, acd-5,
Y60A9.3, Y71F9AR.4, Y71F9AR.2, vet-6, C53C11.4, Y81B9A.3, nst-1, mrpl-10, cct-4, nssp-40, Y73B6BL.270, str-52, srbc-20, fezf-1, Y38H8A.12, F22F7.12, C45H4.21, C45H4.13, sdz-19, Y32F6A.5, M01E5.2, Y14H12B.2, Y14H12B.1, ugt-24, C49A9.6,
C49A9.5, C49A9.10, clec-135, C16A11.7, pqn-21, F46C3.7, ceh-90, ets-10, cka-2, Y65B4A.9, gtnt-50, Y18H1A.11, C52B9.19, Y54G2A.50, scrm-2, natb-1, glb-11, ZK1053.2, ZK1053.1, Y1A5A.1, C36E8.6, scl-19, asp-19, asp-18, tir-1,
Y57E12B.4, sup-26, srv-14, K08E7.8, K08E7.6, H09F14.1, arrd-1, T04B8.5, mihp-1, C01A2.1, pes-2.2, pes-2.1, mys-2, fbxa-221, elk-2, ceh-76, ogt-1, nuo-4, ztf-1, zfp-1, F54F2.6, F54F2.14, clec-163, glr-5, ZC178.2,
Y23H5B.8, Y23H5B.3, Y95D11A.1
